Organism: Xenopus tropicalis
Source: Gene Ontology annotations
Aspect: biological process
Evidence codes: IEA electronic annotation

Genes annotated directly: acts upstream of or within, IEA (9):
- hes5.3 (hes family bHLH transcription factor 5, gene 3)
- hes5.8 (hairy and enhancer of split 5, gene 8)
- hes5.10 (hairy and enhancer of split 5 gene 10)
- hes5.2 (hairy and enhancer of split 5, gene 2)
- hes5 (hes family bHLH transcription factor 5 gene 1)
- hes5.9 (hairy and enhancer of split 5, gene 9)
- hes5.7 (hairy and enhancer of split 5, gene 7)
- hes5.5 (hairy and enhancer of split 5 gene 5)
- hes5.4 (hairy and enhancer of split 5 gene 4)

GO term: neuronal stem cell population maintenance
Any process in by an organism or tissue maintains a population of neuronal stem cells.
Identifier: GO:0097150
Parent terms: is a stem cell population maintenance
